# SPZ1 (spermatogenic leucine zipper 1)

Organism: Homo sapiens
Source: ChEA3 tissue library, urinary
Content: genes co-expressed with the factor in samples of this tissue

Co-expressed genes (300):
PPP1R26P3, AC009541.1, LL22NC03-22A12.9, OR4A41P, RP11-126O22.2, OR4A3P, FAM47DP, RP11-98P2.1, OR4F17, RP11-56P9.10, RP11-313I2.5, ZFRP1, RP11-189G24.2, SAGE4P, DRD5P2, U82695.5, PPP1R26P2, ACTR3BP2, METTL15P3, RP11-208P4.1, OR8K5, OR5D17P, OR51F2, AC152010.1, RP11-107P7.6,
TEX28, RP11-497J7.4, RP11-560L11.1, TRIM51HP, REXO1L2P, ANKRD30B, CBLL2, OR2AP1, SLC9A3P3, ZNF101P1, OR4A21P, OR5T1, ITIH6, FAM47C, OR8H1, TPD52L3, TRIM64DP, PACRGL, CNGA2, OR2H1, OR5AP2, OR5AK3P, MARK2P13, ELL2P4, NXF4,
PRAMEF29P, OR4C2P, USP17L9P, OTOG, GRAMD4P7, FKBP4P8, RP11-111A24.2, RP11-153M7.3, GRAMD4P3, AGBL1, RBP3, RP11-14I2.2, OR6C66P, RP11-153I24.5, KYNUP1, ADAM30, OR8K2P, USP17L6P, ANKRD66, COL28A1, AE000660.4, USP17L22, TET1P1, MYT1L, NLRP2B,
GOLGA6D, HERC2P8, HERC2P5, TARS2P1, OR8K1, OR4A43P, DPY19L2P2, OR5B15P, RP11-10O17.1, XKR9, C4orf36, GLIPR1L2, OR5L1, LDHAL6CP, MED9, ADAM3A, TYR, MORC4, RP1-272E8.2, RP11-432M8.5, ARHGAP22, TUBB8P10, SSBP2, PCDH11Y, GSG1,
GPR26, DNM1P34, WTAPP1, CFAP54, DNAH9, RP11-1081L13.5, OR4A14P, GDPD4, MGAT4C, RP11-25C15.1, ACBD7, OR5D2P, CYSLTR1, AC105342.1, SCN10A, MAGEB18, OR4A9P, OR6C4, AC008132.13, RBMXL3, RP1-274L7.4, MCF2L2, DDX11L1, OR51F3P, KLHL34,
OR10C1, AC079355.1, SAGE3P, FTO, REXO1L1P, TOGARAM2, EYS, RNASE10, HTN1, ZNF72BP, RP11-74M13.4, SLC4A8, TBC1D8B, GHC-1077H7.2, NUTM2F, BRS3, RP11-358N4.6, OR51T1, HCN1, RP11-566K19.12, ASB3, GABRA6, GYG2P1, PGM5P2, RP11-308D16.2,
OR7E94P, DNAH8, CHRNB4, LDHBP1, GOLGA6A, PARP15, RP11-1081L13.3, SFTPA1, PSG11, RP11-597A11.4, GUCY2F, REDIC1, TCTN1, PCDHA4, ATP10B, TEX13D, TMEM212, OPN1MW3, GRM4, KCNE4, OR6C71P, RBM22P6, MEFV, SLC28A2, BBS5,
RP5-1000K24.2, CTC-539A10.7, TRIM51EP, RP11-68E19.1, RDH16, SLC22A20P, USP26, FCRL4, WDR87, PHKBP1, SPINK9, BPIFB1, RP11-126O22.8, CEACAM5, TPRX1, DCAF8L1, RP11-144M17.1, RP11-583F24.4, PSG6, KLRD1, BPIFB4, BPIFA1, RP11-204E4.4, GOLGA6L22, RASEF,
NPFFR1, HTN3, RP11-56P9.6, RP11-624J6.2, SLCO1A2, MYBPC3, TECTB, E2F3P2, KIF6, CCER1, MTND1P31, RP4-551E13.2, SPC25, HTRA4, OTOP2, CTAGE16P, TMEM182, CNGA3, FAM9B, TLR12P, GOLGA8G, OR8U1, ALDH3A1, SULT1B1, LRRTM4,
OPHN1, AADACL3, LL0XNC01-16G2.1, DDX53, PSG7, TRIM67, RP11-402K9.1, RPS28P8, RP3-428A13.1, SUPT20HL1, NOS2P3, SPATA31D1, KIF2B, RP11-75A9.1, RGS8, ZIC4, KCNT1, BPIFA2, COL20A1, ZKSCAN3, GABRG3, RIMS2, ABCC9, RP11-455G16.1, AC008072.1,
WDPCP, HCFC2P1, ADAMTSL3, NWD1, PRAMENP, PABPC1P8, TOPORSLP, STK3, SV2C, SALL4P2, FOXR2, UNC80, SLC25A47P1, VWC2, CTB-134H23.3, CEACAM22P, RP11-182E14.1, TIFAB, FGF13, PRNT, KIAA2012, OR5D13, LCN8, KCNA10, NLRP5,
HMGN1P6, PRAMEF26, ADCY2, RP11-81M19.1, VN1R70P, GNRHR2, CYB5R5, GRIN2B, RP11-307A17.2, OLA1P3, SNX19P1, EFCAB12, GARIN3, SPATA31B1P, RGMA, PRAMEF19, HNRNPA1P40, EIF5P2, MROH2B, ZNF123P, TTC16, TCAF2, ASMT, OR5M1, UBTFL2
